abnormal retinal vasculature morphology
Mus musculus (genes given as human orthologs), Harmonizome dataset MPO Gene-Phenotype Associations

any anomaly of the structure or arrangement of blood vessels supplying the retina (Mammalian Phenotype Ontology, MP_0002792)

Link: http://www.informatics.jax.org/searches/Phat.cgi?id=MP:0002792
Set type: phenotype
Association: gene-phenotype associations from phenotyping studies of knockout mice
Measurement: association by various assays depending on phenotype

Genes (96):
ADAM15, CRX, LRP5, NTN4, EGFL7, ATOH7, RPL24, INS, ROCK2, GDF2, BBS4, KLHL20, TUB, LPCAT1, CISD2, TSPAN12, PER2, PPARG, ANPEP, NDP, DCBLD2, PDE6B, FGF10, LIMK2, SFRP2,
RRAS2, PTGS2, PDGFB, COL18A1, PAX2, VEGFA, NOS1AP, RHOJ, SLC4A3, SLX4, MERTK, NR2E1, ITGB2, PRPH2, SIRT1, APOE, RHOB, H2AX, VLDLR, COL4A1, ANKRD11, LFNG, BMPER, NRARP, GNAT2,
DLL4, TP53, ROM1, PROM1, NOS2, NOSTRIN, BMP4, DDIT4, DOT1L, ANGPT2, RP1, TGFA, PDGFRB, OPTC, IL18, LEP, CD320, SEMA3E, LARGE1, UCHL3, SLC4A7, SERPINF1, ANGPTL4, F3, GSR,
MMP7, FZD4, PIK3CA, MMP2, ITGB3, BCL2, CDH13, NPHP4, RHO, LAMA1, CCDC88A, LIF, LEF1, ICAM1, CLIC4, NRP1, CBS, MMP9, NOS3, TULP1, ARHGEF15
